liver glycogen storage disease
Drosophila melanogaster, Alliance of Genome Resources disease annotations

A glycogen storage disease that has material basis in homozygous or compound heterozygous mutation in the GYS2 gene which encodes glycogen synthase-2, on chromosome 12p12.

Identifier: DOID:0061271
Synonyms: glycogen storage disease 0, liver; GLYCOGEN STORAGE DISORDER DUE TO HEPATIC GLYCOGEN SYNTHASE DEFICIENCY; GSD 0a; GSD0A; GYS2-RELATED CONDITION; hypoglycemia with deficiency of glycogen synthetase in the liver
Parent terms: is a autosomal recessive disease; is a glycogen storage disease; is a liver disease
Evidence codes: IEA electronic annotation

Associated genes (1):
- Glys (Glycogen synthase): implicated via orthology, IEA based on GYS2 (Hsa)
